# DRAP1 (DR1 associated protein 1)

Organism: Homo sapiens
Source: ChEA3 tissue library, lung
Content: genes co-expressed with the factor in samples of this tissue

Co-expressed genes (300):
FOSL1, ERCC2, CCDC85B, FOXD1, RANGAP1, MARCHF4, CDC37, PRELID1, BYSL, SART1, ATAD3A, CCDC86, PPP1R14B, AURKAIP1, WDR46, LMNB2, SH2D5, TNFRSF12A, YKT6, PSMD8, SNX8, CTU2, SGTA, PDLIM7, AP1S1,
CTB-50L17.10, ADRM1, NKX2-6, ARPC1A, RHOC, HMGA1, RRS1, CCDC124, SSNA1, RIN1, ADISSP, TPD52L2, EBNA1BP2, RP11-424C20.2, SRM, NT5E, TRMT61A, ARMC6, MRPL37, TUBG1, AXL, H2AB3, MRPS34, TOMM34, RPS6KA4,
POC1A, STOML2, DDX49, PHF19, MRPL28, ZMYND19, TAF6, CARM1, PSMC3, MAGEA5P, KLF16, FARSA, RBM42, PSMD2, DOHH, NUDT1, GAGE12J, GAGE2E, MAP2K2, TUBB3, SLC25A22, CIZ1, STUB1, RRP36, VARS1,
RP11-73M18.2, AP2S1, SCYL1, PUF60, IFRD2, GTF2F1, GPS1, PAF1, FJX1, DHX16, CDC20, HARS1, H2AB2, POP7, TARBP2, CLTB, REXO4, POLD2, BOP1, CYC1, FGD1, PFN1, MRPL12, SYDE1, PLIN3,
NOC2L, RHOXF2, MRGBP, EIF3G, LRRC42, NACC1, GSS, TOMM40, RRP9, RUVBL2, BABAM1, POP1, EIF3I, BCAR1, CD2BP2, ALYREF, RPUSD1, NHP2, PUSL1, PHF23, SMPD4, FSCN1, HSF1, HOMER3, CDK5,
THOP1, MRPL4, CHMP1A, FLNC, NAA10, WNT5B, IRAK1, TCOF1, PLK1, TOR4A, PPP1R18, SMARCB1, DBN1, ENTREP3, AP2M1, MAPKAP1, USP5, PRPS1, TBCB, NOC2LP1, E2F7, FAM174C, TACC3, DTYMK, EIF5A,
BCL2L12, C11orf68, MDH2, SIRT6, SLC2A4RG, MAEA, UBE2SP1, DUSP14, NCDN, RCC1L, CHAF1A, UHRF1, RPL35, SURF2, SMG9, NELFB, PES1, FDX2, PDAP1, FOXM1, PLCB3, METTL26, ARHGDIA, MZT2B, SLC27A4,
SNRPA, GPR176, CTC-360G5.8, TUBB6, TRMT1, GAR1, SPINDOC, CLTA, PIN1, SNRPB, PWP2, EVA1B, FBL, THAP4, DCAF15, TUBB4B, GADD45GIP1, C11orf24, MLST8, H2AX, SNRNP25, JPT1, MRPS15, WDR18, RAB34,
AP2A1, SAE1, PXN, EVI5L, TMEM250, SIGMAR1, SNRPD2, ZNF668, ABCF2, TYMS, RIC8A, TMEM158, RAB35, KNSTRN, TUBB, PIK3R2, PPP4C, CTD-2085J24.5, CPTP, PHB1, TSR3, RPL8, LLGL1, XTBD1, PLOD3,
DDA1, COX8A, FLII, KIFC1, TK1, DYNC2I2, CDT1, PGLS, KIF2C, RFLNA, SMS, CDC20P1, MCM7, CHLSN, ZC3H18, AHSA1, BRMS1, RNF26, ATP5MF-PTCD1, CENPO, NAT14, TPX2, NME2, MCAT, MEN1,
MRPL38, ASPHD1, CDC34, C19orf53, BCL7C, MTX1, CCDC51, CDCA5, PYCR3, MRPL11, RGS20, TSLIG3A, SLC25A1, PTPA, PFDN6, URM1, NELFE, LOXL2, LSM4, ELK1, PDF, MRPL41, EIF3D, KIAA1549L, ZFPL1,
RPL26L1, TEDC2, ABCF1, PRADC1, TBL3, RTL8C, RP11-805F19.4, FLYWCH2, DAPK3, EMC8, CCT7, MGAT4B, ACTN1, KCTD17, STIP1, RNF40, NT5DC2, HGS, CDCA4, MLF2, MYPOP, PFKP, PTGES2, HSD17B10, LAGE3
